Organism: Bos taurus
Source: Gene Ontology annotations
Aspect: biological process
Evidence codes: IEA electronic annotation

Genes annotated directly: involved in, IEA (4):
LIPT1, LIAS, NDUFAB1, LIPT2

GO term: protein lipoylation
The lipoylation of peptidyl-lysine to form peptidyl-N6-lipoyl-L-lysine.
Identifier: GO:0009249
Synonyms: peptidyl-lysine lipoylation; protein-lipoic acid cofactor linkage
Parent terms: is a peptidyl-lysine modification; is a protein maturation
